Organism: Homo sapiens
Source: GTRD 20.06 (part 2 of 2)
Method: at least one ChIP-seq meta-cluster of the factor in the promoter, -1000 to +100 bp from the transcription start site

Bound genes, continued:
GSPT1, GSTP1, GTF2B, GTF2E2, GTF2H1, GTF2H3, GTF2IP12, GTF2IRD1P1, GTF3C2, GTF3C2-AS2, GTF3C3, GTF3C5, GTPBP2, GUF1, GUK1, GULP1, GUSBP2, GZF1, H2AC15, H2AC6, H2BC15, H2BC18, H2BP3, H3-3B, H4C5,
H4C8, H6PD, HACD1, HAGHL, HAUS2, HAUS5, HAUS5-DT, HCFC2, HCG15, HCG20, HDAC10, HDAC2, HEATR1, HEBP2, HECA, HECW2-AS1, HEG1, HELZ, HELZ2, HEMK1, HEPN1, HERC3, HERC4, HERC5, HES4,
HIBADH, HIF1A, HIGD1AP13, HIKESHI, HINT3, HIPK1, HIPK1-AS1, HIRA, HIRIP3, HISLA, HIST1H3B, HIST2H2AA4, HIVEP1, HK1, HLF, HMBOX1, HMCN1, HMGB3P22, HNRNPLL, HNRNPU, HOMER1, HOMER2, HOPX, HOXA-AS3, HOXC-AS1,
HOXC13-AS, HOXC9, HPN, HPS4, HPS5, HS3ST1, HSD17B1-AS1, HSD17B4, HSP90AB1, HSPB1, HSPD1, HSPE1, HSPE1-MOB4, HSPH1, HTD2, HTR5A, IARS1, IARS2, IBA57-DT, ICA1L, ICE1, ICE2, ID1, IDO1, IFI44L,
IFRD1, IFT20, IFT22, IFT43, IFT56, IFT57, IGF1, IGHV3-29, IGHV3-63, IGSF9, IKBKE, IL1RAPL1, IL1RN, IL20, IL33, IL36RN, IL5RA, ILF2, ILK, ILKAP, IMPDH2, IMPG1, ING3, ING4, INHBA,
INO80, INO80B, INO80B-WBP1, INO80E, INPP5A, INPP5J, INTS1, INTS11, INTS14, INTS5, INTS8, INTS9, IPO13, IQANK1, IQCH-AS1, IQCK, IQCN, IQGAP2, IQGAP2-AS1, IQSEC1, IRF2BPL, IRF6, IRGQ, IRX4, ISG15,
ISG20, ISL2, ISX, ISY1, ISY1-RAB43, ITFG2, ITFG2-AS1, ITGAV, ITGB3BP, ITGB5, JAK2, JAKMIP1, JMJD1C, JMJD4, JMY, JOSD1, JPT1, JUN, JUND, JUP, KANSL1, KAT8, KATNB1, KBTBD11-OT1, KBTBD2,
KBTBD3, KBTBD4, KCNAB1, KCND2, KCNIP4, KCNJ10, KCNJ16, KCNJ3, KCNK1, KCNMB2, KCNMB4, KCNN2, KCTD8, KDM2A, KDM4B, KDM5A, KDM6B, KIAA0232, KIAA0408, KIAA1217, KICS2, KIF1B, KIF21A, KIF25, KIF26B,
KIF2C, KIF9, KLC1, KLF11, KLF6, KLHDC10, KLHDC7A, KLHL12, KLHL18, KLK15, KLK2, KLKP1, KLRK1, KMT2A, KMT2C, KMT2D, KMT5C, KNL1, KPNA6, KPNB1, KRABD1-AS1, KRT18, KRT18P46, KRT18P57, KRT2,
KRT4, KRT7, KRT8, KRT80, KRTAP12-2, KRTAP13-5P, KRTAP20-4, KRTAP3-1, KRTAP3-3, KRTAP5-14P, KRTAP5-AS1, KYAT1, LAD1, LAMC1, LAMP1, LAPTM4A, LAPTM4B, LARP4B, LARS1, LARS2, LASP1, LCE1F, LDHB, LDLR, LDLRAD4,
LEF1, LEKR1, LETM2, LGALS12, LGALS8, LGMN, LIAS, LIG3, LIMA1, LIMCH1, LIMS1-AS1, LINC00160, LINC00161, LINC00467, LINC00474, LINC00536, LINC00609, LINC00612, LINC00836, LINC00852, LINC00869, LINC00877, LINC00885, LINC00901, LINC00940,
LINC01116, LINC01128, LINC01132, LINC01133, LINC01275, LINC01337, LINC01339, LINC01354, LINC01409, LINC01411, LINC01482, LINC01547, LINC01549, LINC01592, LINC01695, LINC01745, LINC01767, LINC01775, LINC01778, LINC01781, LINC01844, LINC01867, LINC01890, LINC01925, LINC01960,
LINC01978, LINC01992, LINC02029, LINC02052, LINC02093, LINC02288, LINC02289, LINC02293, LINC02321, LINC02343, LINC02408, LINC02410, LINC02518, LINC02614, LINC02615, LINC02652, LINC02662, LINC02709, LINC02752, LINC02790, LINC02791, LINC02831, LINC02841, LINC02845, LINC02889,
LINC02901, LINC02950, LINC02983, LINC02984, LINC02985, LINC03007, LINC03011, LINC03013, LINC03043, LINC03064, LINC03107, LINC03143, LINC03146, LL0XNC01-250H12.3, LLGL2, LMBRD1, LMCD1, LMF2, LMNB1, LMNB1-DT, LMNTD1, LMO4, LMO7, LNC-LBCS, LNCBRM,
LNPEP, LOC100129607, LOC100130602, LOC100420845, LOC100421347, LOC100421622, LOC100421775, LOC100422189, LOC100508046, LOC100533667, LOC101926907, LOC101927018, LOC101927259, LOC101927377, LOC101927702, LOC101928008, LOC101928893, LOC101928894, LOC101929609, LOC102546299, LOC102723413, LOC105369165, LOC105369728, LOC105370777, LOC105372480,
LOC105372710, LOC105372725, LOC105373496, LOC105374041, LOC105374235, LOC105375523, LOC105375635, LOC105375638, LOC105375992, LOC105377329, LOC107985101, LOC107985535, LOC107986337, LOC124900267, LOC124900275, LOC124900425, LOC124900476, LOC124900520, LOC124900522, LOC124902062, LOC124902439, LOC124902629, LOC124903031, LOC124903074, LOC124903420,
LOC124903629, LOC124903956, LOC124904154, LOC124904546, LOC124904642, LOC124904890, LOC127814295, LOC392266, LOC644169, LOC645967, LOC646012, LOC651644, LOC730098, LOC93463, LONP2, LONRF1, LONRF2, LOXL1-AS1, LPAR2, LPAR6, LPIN1, LPIN3, LPP, LRBA, LRCH3,
LRCH4, LRIG2, LRIG3, LRMDA, LRP2BP, LRRC1, LRRC23, LRRC31, LRRC36, LRRC37A3, LRRC4C, LRRC52, LRRC57, LRRC59, LRRC75B, LRRC8A, LRRC9, LRRN4, LRSAM1, LSM10, LSM6, LSM8, LTBP1, LTBR, LTF,
LTK, LTN1, LTO1, LTV1, LUM, LURAP1L-AS1, LUZP2, LYPD4, LYPLAL1, MAB21L3, MACC1, MACC1-OT1, MACF1, MACROD1, MACROD2, MAFB, MAFF, MAGOH, MAGOH-DT, MAGOHB, MAGT1, MALAT1, MALL, MAMDC2, MAP1B,
MAP2K3, MAP2K4, MAP2K5, MAP2K5-DT, MAP2K6, MAP3K12, MAP3K13, MAP3K8, MAP4, MAP7D1, MAP9, MAPK10, MAPK4, MAPK6, MAPK6-DT, MAPKAPK5, MAPKAPK5-AS1, MAPRE1, MARCHF1, MARCHF10, MARCHF5, MARK2, MARK2P13, MASP1, MAST2,
MAST4, MATCAP2, MATN1-AS1, MAZ, MB, MBD2, MBD6, MBL1P, MBP, MBTD1, MBTPS2, MCCC1, MCCC2, MCF2L, MCF2L2, MCL1, MCM10, MCM7, MCM8, ME1, MED18, MED20, MED29, MED30, MEF2A,
MEF2C, MEF2C-AS1, MEIS1, MESP1, METAP2, Metazoa_SRP, METRNL, METTL1, METTL13, METTL15, METTL18, METTL25, METTL4, METTL6, METTL8, MFSD1, MFSD6, MGME1, MGP, MGST2, MIA3, MICAL2, MIDEAS, MIEF1, MIMS1,
MIMS2, MIR1273C, MIR1289-2, MIR1302-3, MIR1302-4, MIR203A, MIR211, MIR2909, MIR300, MIR3188, MIR3189, MIR324, MIR3622B, MIR4256, MIR4259, MIR4422HG, MIR4455, MIR4477A, MIR4513, MIR4519, MIR4530, MIR4637, MIR4661, MIR4669, MIR4674,
MIR4727, MIR4733, MIR4757, MIR4799, MIR490, MIR4999, MIR5087, MIR5089, MIR5091, MIR556, MIR5681A, MIR5684, MIR5695, MIR5702, MIR5704, MIR615, MIR623, MIR6715A, MIR6715B, MIR6853, MIR7-3, MIR7-3HG, MIR759, MIR762HG, MIR7849,
MIR8074, MIR887, MIR9-3HG, MISFA, MITF, MKI67, MKLN1, MKRN2, MKRN2OS, MLF2, MLLT3, MLXIP, MLXIPL, MME, MMP27, MMS19, MOB4, MORC2, MORC3, MORF4L1, MOV10, MPC2, MPDZ, MPHOSPH10, MPHOSPH9,
MPIG6B, MPP1, MPP4, MPZL1, MPZL3, MRM3, MROCKI, MROH9, MRPL1, MRPL19, MRPL20, MRPL4, MRPL40, MRPL42P6, MRPL44, MRPL48, MRPL54, MRPL55, MRPS10, MRPS15, MRPS22, MRPS30, MRPS30-DT, MRPS35, MRTFA,
MSI2, MSRA, MT-CYB, MT-ND6, MT-RNR2, MT-TA, MT-TC, MT-TE, MT-TN, MT-TT, MT-TV, MT-TY, MTA1, MTA3, MTAP, MTARC1, MTCO3P12, MTERF1, MTF2, MTFR2, MTHFD1L, MTHFD2, MTHFD2L, MTHFD2P7, MTIF3,
MTMR2, MTR, MTREX, MTSS1, MTTP, MTURN, MTUS1, MVK, MXD1, MXD3, MYBPC1, MYBPHL, MYCBP2, MYH10, MYL5, MYL6, MYL6B-AS1, MYO15B, MYO18A, MYO1B, MYO1C, MYO9A-AS1, MZT2B, N4BP1, N4BP2L2,
NAALADL2, NACA4P, NADK, NADK2, NAF1, NALT1, NAP1L1, NAPG, NARS2, NAT10, NAT14, NAT2, NAV3, NBAS, NBEAL1, NBN, NBPF12, NBR1, NCAM2, NCAPH2, NCBP2, NCBP2AS2, NCKAP5, NCOA7, NCOR2,
NDC80, NDRG1, NDUFAF1, NDUFAF3, NDUFAF5, NDUFB6, NDUFS3, NDUFS5, NEAT1, NEBL, NECTIN1, NECTIN4, NEDD1, NEDD4L, NEK7, NF1, NFATC2, NFATC4, NFE2L2, NFIA-AS1, NFIB, NFKBIA, NFKBIZ, NFXL1, NGLY1,
NGRN, NHEJ1, NHSL3, NIPAL1, NIPSNAP2, NKAPP1, NKILA, NLN, NMD3, NME6, NNMT, NOAZFP, NOC4L, NODAL, NOL10, NOL3, NOLC1, NOP10, NOTCH1, NOX1, NPEPPS, NPLOC4, NPNT, NPPC, NPTX2,
NPY5R, NR1D2, NR1H3, NR2F6, NR4A3, NRBF2, NREP, NRIP3-DT, NRP1, NRXN1, NSMCE1, NSMCE2, NSMF, NSUN4, NSUN6, NT5C2, NTM-AS3, NTN4, NTNG1, NUBPL, NUDCD1, NUDT17, NUDT18, NUDT21, NUDT3,
NUF2, NUMA1, NUMA1-AS1, NUP210L, NUP42, NUP54, NUP98, NUPR1, NUS1, NUTM1, NUTM2B-AS1, NVL, NWD1, OAS1, OAZ1, OCIAD1, OCIAD2, ODAD4, OGFOD2, OGN, OLAH, OLR1, OMA1, ONECUT2, OPA1,
OR10G2, OR13C5, OR2J4P, OR51C4P, OR51R1P, OR9Q1, ORMDL2, OSBP2, OSBPL10, OSBPL5, OSBPL6, OSGEPL1, OSGEPL1-AS1, OTOR, OTUD7B, OVGP1, OVOL1, OVOL2, OXNAD1, OXSR1, P2RX4, P2RX7, P4HA2, P4HB, PA2G4,
PABPC4L, PABPN1, PACC1, PACRG, PACSIN2, PACSIN3, PAF1, PAFAH1B1, PAFAH2, PAIP2, PAK4, PALMD, PANK3, PAQR3, PAQR9-AS1, PARAIL, PARD6A, PARL, PARN, PARP10, PARP2, PART1, PATJ, PATL2, PATZ1,
PAWR, PAXBP1, PBRM1, PCAT7, PCBP1, PCBP1-AS1, PCDH1, PCDHB6, PCGEM1, PCK1, PCLAF, PCNP, PCNX2, PCSK2, PCSK9, PDAP1, PDCD6IPP1, PDCD6IPP2, PDCD7, PDE4A, PDE4B, PDE4D, PDE7A, PDE9A, PDGFB,
PDHX, PDK4, PDLIM1, PDLIM3, PDSS1, PDXK, PEA15, PEF1, PELP1-DT, PEX10, PEX11G, PEX13, PEX2, PEX3, PFAS, PFDN1, PFKFB2, PGLYRP2, PGM3, PHACTR4, PHAX, PHC1, PHF12, PHF14, PHF19,
PHF20, PHF8, PHKG1, PHLPP1, PHYKPL, PIGC, PIGF, PIGG, PIK3CB, PIK3CDP1, PIK3IP1, PIK3R1, PIK3R4, PIP5K1B, PITPNA, PIWIL2, PJVK, PKM, PKP2, PKP4-AS1, PLA2G4B, PLA2G4C-AS1, PLA2G4E, PLA2G4E-AS1, PLA2G7,
PLAT, PLCB2, PLCD3, PLD1, PLEK2, PLEKHA1, PLEKHA5, PLEKHB1, PLEKHG1, PLEKHH1, PLEKHH3, PLEKHM1, PLIN2, PLPP3, PLPP5, PLSCR1, PMEPA1, PNLIPRP1, PNLIPRP3, PNN, PNPLA4, PNPT1, PNRC1, POC1B-GALNT4, POFUT3,
POLB, POLD2, POLDIP2, POLDIP3, POLR1F, POLR1H, POLR1HASP, POLR2M, POLR3B, POT1, POU1F1, POU2F3, PPARA, PPARD, PPARGC1A, PPFIA2-AS2, PPFIA3, PPFIBP1, PPFIBP2, PPIAP88, PPM1A, PPM1B, PPM1H, PPM1K, PPM1K-DT,
PPP1R12B, PPP1R12C, PPP2CA, PPP2CB, PPP2R1B, PPP2R2A, PPP2R2C, PPP2R2D, PPP2R5B, PPP3CA, PRAME, PRAME-AS, PRC1, PRDM10, PRECSIT, PRELID3A, PRICKLE2-AS3, PRKAA1, PRKACA, PRKAG2-AS2, PRKCD, PRKCE, PRKCH, PRKCZ, PRKN,
PRMT2IP, PROM2, PROSER2, PROSER2-AS1, PRPF39, PRPF40B, PRPSAP1, PRR13, PRR14, PRR3, PRR5L, PRRC2C, PRRT1B, PRRT3-AS1, PRSS23, PRSS27, PSCA, PSD4, PSENEN, PSMA1, PSMA3-AS1, PSMB1, PSMC2, PSMD3, PSMD6,
PSME3IP1, PSTK, PTCH1, PTHLH, PTK2, PTPN14, PTPN2, PTPN21, PTPN23, PTPN4, PTPRB, PTPRF, PTPRH, PTPRK, PTPRM, PTPRS, PTPRU, PTRH1, PTRH2, PUM3, PURB, PUS10, PVT1, PXYLP1, PYCR1,
PYURF, QKI, QSOX2, RAB10, RAB11B, RAB1A, RAB25, RAB2A, RAB30, RAB30-DT, RAB33B, RAB39B, RAB3C, RAB5IF, RAB6A, RAB6C-AS1, RAB7A, RABGAP1L, RACGAP1, RACK1, RAD18, RAD23A, RAD51B, RAD51C, RAET1L,
RAI1, RALGAPA1, RALGAPB, RALYL, RANBP6, RANBP9, RANGRF, RAPGEF4, RARA, RARB, RASGRF1, RASSF1, RASSF1-AS1, RBBP5, RBBP8, RBBP8NL, RBIS, RBKS, RBL2, RBM15, RBM23, RBM25, RBM42, RBM45, RBM47,
RBMS2, RBMS3, RBMX2P1, RBX1, RCAN1, RCC1, RCCD1, RCE1, RCHY1, RCN1, RDH13, RDX, RECQL5, REEP1, REEP5, RELA, RELCH, RELN, RELT, REP15, REPIN1, RERE, RESF1, REXO1, REXO2,
REXO5, RFC4, RFESD, RFTN1, RFX1, RFX3, RFXANK, RGL1, RGL2, RGS1, RGS3, RGS5, RHBDF1, RHOB, RHOBTB2-AS1, RHOBTB3, RHOQ, RHPN2, RIC3, RIC8B, RILP, RIMKLB, RIMOC1, RIMS1, RIN2,
RIOX2, RIPK2, RIPK4, RLF, RMND1, RMP24, RN7SKP212, RN7SKP68, RN7SL1, RN7SL127P, RN7SL144P, RN7SL2, RN7SL300P, RN7SL307P, RN7SL342P, RN7SL346P, RN7SL496P, RN7SL498P, RN7SL525P, RN7SL832P, RNA5SP197, RNA5SP223, RNA5SP29, RNA5SP353, RNA5SP371,
RNA5SP512, RNA5SP89, RNA5SP90, RNASEH1, RNASEH1-DT, RNF103, RNF103-CHMP3, RNF150, RNF186, RNF19A, RNF223, RNF224, RNF225, RNF38, RNF39, RNF41, RNF44, RNMT, RNPS1, RNU1-108P, RNU1-23P, RNU1-55P, RNU11, RNU12, RNU2-19P,
RNU2-63P, RNU4-1, RNU4-2, RNU4-67P, RNU4-75P, RNU4-86P, RNU5B-1, RNU5F-1, RNU6-1006P, RNU6-1008P, RNU6-1144P, RNU6-117P, RNU6-178P, RNU6-228P, RNU6-40P, RNU6-563P, RNU6-582P, RNU6-652P, RNU6-744P, RNU6-800P, RNU6-806P, RNU6-864P, RNU6-952P, RNU6-972P, RNU6-99P,
RNU7-1, RNU7-116P, RNU7-156P, RNU7-195P, RNU7-57P, RNU7-59P, RNU7-65P, RNU7-8P, RNVU1-14, RNVU1-15, RNVU1-19, RNVU1-21, RNVU1-22, RNVU1-27, RNVU1-28, RNVU1-2A, RNVU1-6, RNVU1-7, RNY3P7, RO60, ROBO3, ROCK2, ROR1-AS1, RORA-AS1, RPF1,
RPL10P11, RPL12, RPL13AP17, RPL17P22, RPL17P3, RPL21, RPL21P116, RPL21P67, RPL21P93, RPL23, RPL24, RPL24P8, RPL27, RPL3, RPL31, RPL32P30, RPL35AP18, RPL36P1, RPL37, RPL5, RPL5P7, RPL6P27, RPL7AP26, RPL7AP47, RPL7P30,
RPL7P7, RPL8, RPL9, RPN2, RPP14, RPPH1, RPRD1A, RPS10P8, RPS13, RPS20, RPS20P23, RPS24P12, RPS29, RPS3, RPS3AP28, RPS6KA1, RPS6KL1, RPSAP31, RRM1, RRS1, RRS1-DT, RSL24D1, RTCA, RTKN2, RTRAF,
RTTN, RUSF1, RUVBL1, RWDD1, RWDD3, RWDD3-DT, S100A11, S100PBP, S1PR2, SAMD13, SAMD4A, SAPCD2, SAR1B, SART3, SAT1, SATB2, SBNO2, SCAANT1, SCAMP4, SCAND1, SCARNA13, SCAT8, SCFD1, SCG2, SCGB1D2,
SCGB2A1, SCLT1, SCMH1, SCN3B, SCNN1A, SCO1, SCRIB, SCYL2, SDC2, SDCBP2, SDF2, SDHAP2, SDHC, SDR9C7, SEC23B, SEC24A, SEC61A1, SEC62, SECISBP2L, SEL1L2, SELENOI, SEMA3B, SEMA3C, SEMA3E, SEMA4A,
SEMA4B, SEMA6A, SENP2, SENP8, SEPTIN7, SEPTIN7-DT, SEPTIN7P13, SEPTIN7P2, SEPTIN9, SERF2, SERINC3, SERP1, SERTAD2, SETD4, SETD5, SEZ6L2, SF1, SF3B4, SF3B6, SFI1, SFT2D1, SFXN5, SGK1, SGMS2, SGPL1,
SH2D4A, SH2D6, SH3TC2, SH3TC2-DT, SH3YL1, SHANK2, SHB, SHC4, SHISA5, SHMT2, SHROOM1, SHROOM3, SI, SIAH1, SIDT2, SIN3B, SINHCAF, SIPA1L1, SIRAL2, SKA1, SKIC8, SLAIN2, SLC10A7, SLC11A2, SLC16A1,
SLC19A2, SLC19A3, SLC20A2, SLC22A10, SLC22A11, SLC22A5, SLC24A1, SLC24A4, SLC25A1, SLC25A25, SLC25A37, SLC25A48, SLC28A2-AS1, SLC2A1, SLC2A5, SLC2A9-AS1, SLC30A10, SLC30A5, SLC31A1, SLC33A1, SLC35A4, SLC35B1, SLC35D4, SLC35E1, SLC35F5,
SLC38A1, SLC38A11, SLC38A4-AS1, SLC38A6, SLC38A7, SLC38A9, SLC39A1, SLC39A11, SLC44A2, SLC45A4, SLC4A1AP, SLC4A7, SLC4A8, SLC4A9, SLC60A2, SLC60A2-DT, SLC66A2, SLC6A12-AS1, SLC75A1, SLC7A11, SLC7A5, SLC7A8, SLC9A1, SLCO1B3, SLEAR,
SLITRK6, SLPI, SLX9, SMAD1, SMARCA2, SMARCAD1, SMARCAD1-DT, SMARCD2, SMG5, SMG6, SMIM12, SMIM15, SMIM29-AS1, SMIM31, SMPD4, SMURF2, SNAP47, SNCA, SND1, SNHG10, SNHG11, SNHG15, SNHG17, SNHG21, SNHG3,
SNORA13, SNORA21, SNORA38, SNORA60, SNORD118, SNORD15A, SNORD19, SNORD43, SNORD54, SNRNP40, SNX1, SNX10, SNX5, SOCS2, SOCS7, SORBS1, SORBS2, SORL1, SORT1, SOX11, SOX6, SP110, SP8, SPACA5, SPAG4,
SPATA2, SPATA20, SPATA7, SPATS2L, SPDEF, SPECC1, SPECC1L, SPG11, SPON2, SPOP, SPRED2, SPRY1, SPRY4, SPTAN1, SRA1, SREBF1, SREBF2, SREK1IP1, SRFBP1, SRI, SRP68, SRP72P2, SRP9, SRPK1, SRPRA,
SRRD, SRRM5, SRSF9, SS18, SSBP2, SSR4P1, SSTR5, SSTR5-AS1, ST6GALNAC4, ST7L, ST8SIA1, ST8SIA3, ST8SIA6-AS1, STAG2, STAM, STAP1, STARD10, STARD13, STARD3, STARD4, STARD7, STAT1, STAT3, STAU2-AS1, STEAP1,
STEAP2, STEAP4, STK38L, STK40, STMN4, STMND1, STRADA, STRN3, STX12, STX17, STX19, STX3, STX4, STX8, STXBP5-AS1, STYXL2, SUCLG1, SUCO, SUDS3, SUGCT, SUGT1, SUGT1-DT, SULT2B1, SUN2, SUPT6H,
SUPT7L, SUSD6, SYAP1, SYCE2, SYN1, SYNE1, SYNE2, SYNPO, SYT4, SYT7, SYTL1, SYTL5, SYVN1, TAB2, TAB3, TACC2, TACR1-AS1, TACSTD2, TADA1, TADA2A, TAF10, TAF11, TAF13, TAF1B, TAGLN2,
TANGO6, TARS1, TASOR, TBC1D10A, TBC1D16, TBC1D22A, TBC1D23, TBC1D25, TBC1D2B, TBC1D30, TBC1D32, TBC1D5, TBC1D8, TBC1D9, TBCCD1, TBCD, TBL1X, TBL1XR1, TBP, TBX19, TBX3, TCF12, TCF3, TCL1A, TCN1,
TEAD1, TEAD3, TEC, TEFM, TEKT3, TEX14, TEX22, TEX26, TEX36, TFAP2A, TFAP2C, TFDP2, TFF1, TGFBI, TGFBR1, TGFBR3, THADA, THAP6, THEM4, THOC1, THRAP3, TIA1, TIMM10B, TIMM21, TIMM22,
TIMM44, TIPARP, TIPRL, TJP2, TLCD5, TLE1, TLE4, TLE5, TLN1, TM2D1, TM2D2, TM9SF4, TMA16, TMBIM1, TMC1, TMCC1, TMED3, TMEM105, TMEM120B, TMEM127, TMEM128, TMEM134, TMEM135, TMEM138, TMEM140,
TMEM147, TMEM147-AS1, TMEM154, TMEM165, TMEM179B, TMEM18, TMEM184A, TMEM184B, TMEM198, TMEM201, TMEM210, TMEM222, TMEM223, TMEM232, TMEM234, TMEM242, TMEM254, TMEM259, TMEM260, TMEM39A, TMEM41B, TMEM50B, TMEM52, TMEM54, TMEM59L,
TMEM62, TMEM79, TMEM86A, TMPRSS11E, TMPRSS11F, TMPRSS13, TMPRSS3, TMTC2, TMTC4, TMX4, TNFAIP1, TNFRSF10B, TNFRSF19, TNFRSF21, TNKS, TNPO1, TNRC6B, TNRC6C, TNS2, TOB2, TOLLIP, TOMM22, TOMM40, TOP6BL, TOPBP1,
TOR1A, TOR1AIP1, TP53I3, TPCN1, TPD52L1, TRA2B, TRAJ30, TRAJ31, TRAPPC1, TRAPPC2, TRAPPC2B, TRAPPC4, TRAPPC6B, TRAPPC8, TRAPPC9, TRBV14, TRBV30, TRD-AS1, TREX1, TRGC1, TRGJP, TRGV11, TRGV9, TRIB1, TRIB3,
TRIM28, TRIM29, TRIM69, TRIML1, TRIP4, TRMT10A, TRMT44, TRMT5, TRMT6, TRMT61B, TRNAU1AP, TRNT1, TRPM8, TRPS1, TRPV6, TSC1, TSC22D1, TSC22D2, TSFM, TSLIG3B, TSPAN1, TSPAN10, TSPAN31, TSPAN8, TSPAN9,
TSPYL4, TTC1, TTC13, TTC16, TTC17, TTC21B, TTC39A-AS1, TTC6, TTK, TTLL11, TTLL5, TTLL7, TUBA1A, TUBAP11, TUBGCP2, TUFMP1, TUFT1, TUT1, TVP23B, TWF1, TXK, TXNDC12, TXNDC15, TXNL4A, TYMP,
TYW3, U2AF1L4, U73169.1, U91328.3, UAP1, UBA2, UBA6, UBALD2, UBAP1, UBB, UBC, UBE2A, UBE2B, UBE2F, UBE2F-SCLY, UBE2H, UBE2L6, UBE2S, UBE2V1, UBE3A, UBE4A, UBOX5, UBQLN1, UBQLN1-AS1, UBR4,
UBXN11, UBXN2A, UCHL5, UCK2, UEVLD, UFSP1, UFSP2, UGT1A6, UGT2B10, UGT2B11, UGT2B15, UGT2B17, UGT2B26P, UGT2B28, UGT2B7, ULBP1, ULK3, UMODL1, UMPS, UPP2, UQCC6, UQCRQ, URB1, USE1, USP10,
USP17L24, USP2, USP22, USP3, USP36, USP48, USP54, USP9X, UTP23, UTP3, UTRN, UTS2B, UVSSA, VASP, VAV3, VCPKMT, VEGFA, VEZT, VGF, VIPAS39, VLDLR, VLDLR-AS1, VMA12, VMP1, VOPP1,
VPS13B, VPS33A, VPS37B, VPS45, VPS51, VRTN, VTRNA1-2, VWA1, VWA2, VWA3A, VWA8, VWA8-AS1, WARS2, WARS2-AS1, WASHC2C, WASHC2FP, WASHC3, WASHC5, WDPCP, WDR36, WDR43, WDR44, WDR45, WDR47, WDR55,
WDR7, WDR70, WDR82, WDTC1, WHR1, WNK1, WNK2, WNT16, WNT2B, WNT3, WNT5A, WNT9B, WWC1, WWTR1, XDH, XKR6, XPNPEP1, XRN1, XRN2, YARS1, YBX3, YIF1A, YIPF7, YKT6, YOD1,
YTHDC1, YTHDC2, YWHAH, YWHAZ, Y_RNA, Z82244.2, Z93241.1, Z99572.1, ZAR1L, ZBED3, ZBED3-AS1, ZBTB10, ZBTB11, ZBTB20, ZBTB21, ZBTB37, ZBTB42, ZBTB44, ZBTB45, ZBTB5, ZC3H10, ZC3H4, ZCCHC14, ZCCHC7, ZDHHC1,
ZDHHC11, ZEB2, ZER1, ZFAND2B, ZFAND5, ZFAND6, ZFP36L1, ZFPM2, ZFYVE16, ZFYVE21, ZFYVE27, ZG16B, ZGPAT, ZMAT1, ZMIZ1, ZMPSTE24, ZMYND8, ZNF121, ZNF138, ZNF143, ZNF143-AS1, ZNF165, ZNF182, ZNF184, ZNF20,
ZNF200, ZNF22-AS1, ZNF23, ZNF233, ZNF24, ZNF25, ZNF25-DT, ZNF266, ZNF280D, ZNF282, ZNF335, ZNF34, ZNF384, ZNF410, ZNF426, ZNF426-DT, ZNF433, ZNF433-AS1, ZNF438, ZNF44, ZNF440, ZNF445, ZNF460, ZNF460-AS1, ZNF48,
ZNF491, ZNF511, ZNF511-PRAP1, ZNF513, ZNF518A, ZNF543, ZNF547, ZNF561, ZNF561-AS1, ZNF562, ZNF574, ZNF576, ZNF580, ZNF581, ZNF589, ZNF593, ZNF596, ZNF628, ZNF644, ZNF669, ZNF682, ZNF687, ZNF704, ZNF706, ZNF708,
ZNF721, ZNF76, ZNF767P, ZNF77, ZNF775, ZNF790-AS1, ZNF821, ZNF823, ZNF830, ZNF844, ZNF875, ZNG1A, ZNG1F, ZNHIT2, ZNHIT6, ZP1, ZRANB2-DT, ZW10, ZXDC, ZZEF1

Factor: CREB5 (cAMP responsive element binding protein 5)
